# cellular response to amino acid starvation

Organism: Saccharomyces cerevisiae S288C
Source: Gene Ontology annotations
Aspect: biological process
Evidence codes: IBA biological aspect of ancestor; IDA direct assay; IEA electronic annotation; IGI genetic interaction; IMP mutant phenotype

Any process that results in a change in state or activity of a cell (in terms of movement, secretion, enzyme production, gene expression, etc.) as a result of deprivation of amino acids.

Genes annotated directly (24):
- GCN1 (Gcn1p): involved in, IDA PMID:15126500; IDA PMID:15722345; IDA PMID:19448108; IMP PMID:24333428; 1 more
- GCN2 (serine/threonine-protein kinase GCN2): involved in, IDA PMID:2188100; IMP PMID:24333428; IDA PMID:3290651; IMP PMID:8336737; 1 more
- GCN4 (amino acid starvation-responsive transcription factor GCN4): involved in, IMP PMID:8336737
- GIR2 (Gir2p): involved in, IDA PMID:19448108; IGI with RBG1, RBG2 PMID:23899355; IMP PMID:23899355; IBA
- MSN2 (stress-responsive transcriptional activator MSN2): involved in, IGI with MSN4 PMID:17914901
- MSN4 (stress-responsive transcriptional activator MSN4): involved in, IGI with MSN2 PMID:17914901
- MTC5 (Mtc5p): involved in, IBA
- NPR2 (nitrogen permease regulating protein NPR2): involved in, IMP PMID:19521502; IBA
- NPR3 (Npr3p): involved in, IMP PMID:19521502; IBA
- PSR1 (phosphatase): involved in, IGI with PSR2 PMID:30142151; IMP PMID:30142151; IEA
- PSR2 (putative phosphatase): involved in, IGI with PSR1 PMID:30142151; IEA
- RBG1 (GTP-binding protein RBG1): involved in, IGI with RBG2 PMID:23899355; IEA
- RBG2 (Rbg2p): involved in, IGI with RBG1 PMID:23899355; IEA
- RPS10A (40S ribosomal protein eS10 RPS10A): involved in, IDA PMID:25437641; IEA
- RPS10B (40S ribosomal protein eS10 RPS10B): involved in, IDA PMID:25437641; IEA
- SEH1 (Seh1p): involved in, IBA
- SNF12 (Snf12p): involved in, IMP PMID:10549298
- SNF2 (SWI/SNF catalytic subunit SNF2): involved in, IMP PMID:10549298
- SWI1 (Swi1p): involved in, IMP PMID:10549298
- TEF1 (translation elongation factor EF-1 alpha): involved in, IDA PMID:21849502
- TEF2 (translation elongation factor EF-1 alpha): involved in, IDA PMID:21849502
- TMT1 (trans-aconitate 3-methyltransferase): involved in, IDA PMID:18092814
- WHI2 (Whi2p): involved in, IGI with NPR2 PMID:30142151; IGI with NPR3 PMID:30142151; IGI with GTR2 PMID:30142151; IGI with GTR1 PMID:30142151; 1 more
- YIH1 (Yih1p): involved in, IDA PMID:15126500

Identifier: GO:0034198
Parent terms: is a cellular response to starvation; is a response to amino acid starvation
